Blood expression cluster 19: Eosinophils - Unknown function
Homo sapiens, Human Protein Atlas

Genes (83):
ADORA3, ALKBH6, ALOX15, ARAP3, ARHGEF33, BEX1, BLOC1S4, BORCS8-MEF2B, BTG1, CAPNS2, CCDC9, CCL23, CEBPE, CES3, CFAP276, CITED2, CMPK2, COP1, CSF1, CYSLTR2, ECHDC3, ENTPD2, EVL, F12, FKBP8,
GADD45A, GPSM2, H2AC18, HES4, INPP1, ISG15, LGALS12, LIMS3, LRSAM1, MAPK8IP3, MARK3, MEAF6, MECP2, MGAT4B, MINK1, NAA80, NECTIN2, NPB, OGFR, OLIG2, PIGX, PIK3R6, POFUT2, POLR3GL, POMZP3,
PPDPF, PPP1R1B, PRR14, PRSS33, PRSS41, PTX3, RENBP, RNF145, RPS10-NUDT3, RXYLT1, S1PR4, SEMG1, SH3BP5L, SHLD3, SIRT7, SPI1, SSH2, STIMATE-MUSTN1, SYCE2, SYNE1, TBC1D22B, TCFL5, TMEM216, TMEM273, TMIGD3,
TNFSF12-TNFSF13, TNIP1, TPGS1, TSC1, TUSC2, VSTM1, WAS, ZNF784
